# neuron (part 1 of 3)

Organism: Caenorhabditis elegans
Source: Alliance of Genome Resources curated wild-type expression
Further genes annotated only to more specific terms: 2395

Major cell type of nervous tissue, specialized for transmission of information in the form of patterns of impulses.

Genes expressed here (977):
- aak-2: (Nematoda Life Stage, in situ reporter) PMID:36653384; (Nematoda Life Stage, in situ reporter) PMID:23213370
- aakg-5: (Nematoda Life Stage, in situ reporter) PMID:24516399
- aap-1 (SH2 domain-containing protein): (Nematoda Life Stage, in situ reporter) PMID:12393910
- aat-9: (Nematoda Life Stage, in situ reporter) PMID:15364921
- abce-1: (Nematoda Life Stage, in situ reporter) PMID:15351708
- abts-1: (Nematoda Life Stage, in situ reporter) PMID:15814591; (Nematoda Life Stage, in situ reporter) PMID:15338614
- abts-3 (Bicarbonate transporter-like transmembrane domain-containing protein): (Nematoda Life Stage, in situ reporter) PMID:15814591
- acdh-1: (Nematoda Life Stage, in situ reporter) PMID:26430702
- ace-3: (Nematoda Life Stage, in situ reporter) PMID:16806153
- ace-4: (Nematoda Life Stage, in situ reporter) PMID:16806153
- acp-2 (ACid Phosphatase family): (Nematoda Life Stage, in situ reporter) PMID:23233530
- acr-12: (Nematoda Life Stage, in situ reporter) PMID:15723795
- acr-14: (Nematoda Life Stage, in situ reporter) PMID:15723795
- acr-16: (Nematoda Life Stage, in situ reporter) PMID:15944127
- acr-2: (Nematoda Life Stage, immunohistochemistry) PMID:23516296
- acr-5: (Nematoda Life Stage, in situ reporter) PMID:15338614; (Nematoda Life Stage, in situ reporter) PMID:14688212
- acs-1: (larva Ce, in situ reporter) PMID:22426533; (adult Ce, in situ reporter) PMID:22426533
- acs-19: (Nematoda Life Stage, in situ reporter) PMID:26430702; (Nematoda Life Stage, in situ reporter) PMID:11997343
- acs-2: (Nematoda Life Stage, in situ reporter) PMID:16157872; (Nematoda Life Stage, in situ reporter) PMID:15719061
- act-2: (Nematoda Life Stage, in situ reporter) PMID:16407404
- acy-1 (adenylate cyclase): (Nematoda Life Stage, in situ reporter) PMID:9526004
- adbp-1: (Nematoda Life Stage, in situ reporter) PMID:18780728
- adh-1: (Nematoda Life Stage, in situ reporter) PMID:23312285
- aex-3: (Nematoda Life Stage, in situ reporter) PMID:16254074; (Nematoda Life Stage, in situ reporter) PMID:9136770
- aex-6: (Nematoda Life Stage, immunohistochemistry) PMID:16571673; (Nematoda Life Stage, in situ reporter) PMID:16571673
- agef-1: (Nematoda Life Stage, in situ reporter) PMID:22446376
- ags-3: (Nematoda Life Stage, in situ reporter) PMID:21832186
- aha-1: (Nematoda Life Stage, in situ reporter) PMID:17606643; (Nematoda Life Stage, in situ reporter) PMID:11427734
- ahr-1: (Nematoda Life Stage, in situ reporter) PMID:17606643; (Nematoda Life Stage, in situ reporter) PMID:14757639
- aipl-1: (Nematoda Life Stage, in situ reporter) PMID:21551072
- aipr-1: (Nematoda Life Stage, in situ reporter) PMID:29123133
- akap-1: (Nematoda Life Stage, in situ reporter) PMID:17411345
- aldo-1: (Nematoda Life Stage, in situ reporter) PMID:21611156; (Nematoda Life Stage, in situ reporter) PMID:15338614
- alg-1: (Nematoda Life Stage, expression assay) PMID:36790166
- alg-2: (Nematoda Life Stage, expression assay) PMID:36790166
- alh-1: (Nematoda Life Stage, in situ reporter) PMID:15338614
- alh-11: (Nematoda Life Stage, in situ reporter) PMID:36413500
- alh-9: (Nematoda Life Stage, in situ reporter) PMID:36413500
- alkb-8: (Nematoda Life Stage, in situ reporter) PMID:22065580; (Nematoda Life Stage, in situ reporter) PMID:30338756
- alr-1: (Nematoda Life Stage, in situ reporter) PMID:11928496; (Nematoda Life Stage, in situ reporter) PMID:15574824
- aman-1: (Nematoda Life Stage, in situ reporter) PMID:15338614
- ant-1.1: (Nematoda Life Stage, in situ reporter) PMID:18498090; (Nematoda Life Stage, in situ reporter) PMID:19414600
- ant-1.4: (Nematoda Life Stage, in situ reporter) PMID:15338614
- ape-1: (adult Ce, in situ reporter) PMID:20226563; (larva Ce, in situ reporter) PMID:20226563
- apl-1: (Nematoda Life Stage, in situ reporter) PMID:17267616; (Nematoda Life Stage, in situ reporter) PMID:11997343
- apm-3: (Nematoda Life Stage, in situ reporter) PMID:15338614
- aps-2: (Nematoda Life Stage, in situ reporter) PMID:10901169
- arf-1: (Nematoda Life Stage, in situ reporter) PMID:15338614
- arl-8: (Nematoda Life Stage, in situ reporter) PMID:15338614; (Nematoda Life Stage, in situ reporter) PMID:20484575
- arrd-15: (Nematoda Life Stage, in situ reporter) PMID:21611156
- asic-1 (Degenerin-like protein asic-1): (Nematoda Life Stage, in situ reporter) PMID:24843133
- ast-1: (Nematoda Life Stage, in situ reporter) PMID:16584723; (Nematoda Life Stage, in situ reporter) PMID:23788625; 1 more
- atf-6: (Nematoda Life Stage, in situ reporter) PMID:16184190
- atf-7: (Nematoda Life Stage, in situ reporter) PMID:23586691
- atg-16.1: (Nematoda Life Stage, in situ reporter) PMID:24185444
- atg-16.2: (Nematoda Life Stage, in situ reporter) PMID:24185444
- atg-18: (Nematoda Life Stage, in situ reporter) PMID:15338614
- atg-2: (Nematoda Life Stage, in situ reporter) PMID:27396362; (Nematoda Life Stage, in situ reporter) PMID:15338614
- atg-9: (Nematoda Life Stage, in situ reporter) PMID:27396362; (Nematoda Life Stage, expression assay) PMID:27396362
- attf-5: (Nematoda Life Stage, in situ reporter) PMID:11997343
- B0272.3: (Nematoda Life Stage, in situ reporter) PMID:15338614
- B0336.7: (Nematoda Life Stage, in situ reporter) PMID:11997343
- bath-42: (Nematoda Life Stage, in situ reporter) PMID:19223395
- bbs-5: (Nematoda Life Stage, in situ reporter) PMID:11997343
- bcl-11: (Nematoda Life Stage, in situ reporter) PMID:23586691
- bkip-1: (Nematoda Life Stage, in situ reporter) PMID:21148004
- bli-3: (Nematoda Life Stage, in situ reporter) PMID:26430702
- bra-1: (Nematoda Life Stage, expression assay) PMID:11473578
- bre-3: (Nematoda Life Stage, in situ reporter) PMID:7581455
- btbd-10: (Nematoda Life Stage, in situ reporter) PMID:15338614
- C02E7.6: (adult Ce, in situ reporter) PMID:20226563; (larva Ce, in situ reporter) PMID:20226563
- C11E4.6: (Nematoda Life Stage, in situ reporter) PMID:11997343
- C18F10.7: (Nematoda Life Stage, in situ reporter) PMID:15338614
- C23H4.6: (Nematoda Life Stage, in situ reporter) PMID:15338614
- C29H12.2: (Nematoda Life Stage, in situ reporter) PMID:15338614
- C32B5.6: (Nematoda Life Stage, in situ reporter) PMID:11997343
- C35D10.12: (Nematoda Life Stage, in situ reporter) PMID:15338614
- C36C5.14 (T20D4.11-like domain-containing protein): (adult Ce, in situ reporter) PMID:20226563; (larva Ce, in situ reporter) PMID:20226563
- C50C3.5: (Nematoda Life Stage, in situ reporter) PMID:15338614
- C50D2.2: (Nematoda Life Stage, in situ reporter) PMID:15338614
- cah-1: (Nematoda Life Stage, in situ reporter) PMID:22245567
- cah-2: (Nematoda Life Stage, in situ reporter) PMID:22245567
- cah-3: (Nematoda Life Stage, in situ reporter) PMID:22245567; (Nematoda Life Stage, in situ reporter) PMID:21435556
- cah-4: (Nematoda Life Stage, in situ reporter) PMID:22245567
- cah-5: (Nematoda Life Stage, in situ reporter) PMID:22245567
- calf-1: (Nematoda Life Stage, in situ reporter) PMID:19718034
- cam-1: (Nematoda Life Stage, in situ reporter) PMID:28993416
- capa-1: (Nematoda Life Stage, immunohistochemistry) PMID:19133232
- car-1: (Nematoda Life Stage, RNA in situ) PMID:31983639
- cas-1: (Nematoda Life Stage, immunohistochemistry) PMID:22623720
- casy-1 (Calsyntenin C-terminal domain-containing protein;Secreted calsyntenin-1): (Nematoda Life Stage, in situ reporter) PMID:15338614; (Nematoda Life Stage, in situ reporter) PMID:18381821
- catp-8 (putative manganese-transporting ATPase catp-8): (Nematoda Life Stage, expression assay) PMID:34197450
- cav-1: (adult Ce, in situ reporter) PMID:29945933; (Nematoda Life Stage, in situ reporter) PMID:17629760
- cbpl-1: (Nematoda Life Stage, in situ reporter) PMID:21611156; (Nematoda Life Stage, in situ reporter) PMID:15338614
- cca-1: (Nematoda Life Stage, in situ reporter) PMID:17046742
- ccb-1: (Nematoda Life Stage, in situ reporter) PMID:21878625
- cccp-1 (CARD domain-containing protein): (Nematoda Life Stage, in situ reporter) PMID:24698274
- ccdc-149 (Coiled-coil domain-containing protein 149): (Nematoda Life Stage, in situ reporter) PMID:17612406
- ccpp-1: (Nematoda Life Stage, in situ reporter) PMID:21982591
- cct-1: (Nematoda Life Stage, in situ reporter) PMID:9434769
- cct-2: (Nematoda Life Stage, in situ reporter) PMID:15338614
- cdk-8: (Nematoda Life Stage, in situ reporter) PMID:23458898
- cdkr-3: (Nematoda Life Stage, in situ reporter) PMID:23449979
- cebp-1: (Nematoda Life Stage, in situ reporter) PMID:27927209
- ced-4: (Nematoda Life Stage, in situ reporter) PMID:15338614
- ceh-14: (Nematoda Life Stage, in situ reporter) PMID:11180807
- ceh-2 (Homeobox protein ceh-2): (Nematoda Life Stage, in situ reporter) PMID:12810585
- ceh-22: (Nematoda Life Stage, in situ reporter) PMID:11783006
- ceh-23: (Nematoda Life Stage, in situ reporter) PMID:21713031
- ceh-30: (Nematoda Life Stage, in situ reporter) PMID:18056428
- ceh-37: (Nematoda Life Stage, in situ reporter) PMID:26024448
- ceh-38: (L3 larva Ce, in situ reporter) PMID:22901814; (L2 larva Ce, in situ reporter) PMID:22901814; 1 more
- ceh-48: (Nematoda Life Stage, in situ reporter) PMID:15338614
- ceh-62: (Nematoda Life Stage, in situ reporter) PMID:11997343
- ceh-82: (Nematoda Life Stage, in situ reporter) PMID:17244357
- ceh-88: (Nematoda Life Stage, in situ reporter) PMID:15338614
- cfi-1: (Nematoda Life Stage, in situ reporter) PMID:17606643
- cgh-1: (Nematoda Life Stage, in situ reporter) PMID:31983639
- chdh-1: (Nematoda Life Stage, in situ reporter) PMID:36413500
- chdp-1: (Nematoda Life Stage, in situ reporter) PMID:17284674
- chn-1: (Nematoda Life Stage, in situ reporter) PMID:15294159
- chup-1: (Nematoda Life Stage, in situ reporter) PMID:15533247
- cic-1 (Cyclin-C): (Nematoda Life Stage, in situ reporter) PMID:23458898
- ckr-1: (Nematoda Life Stage, in situ reporter) PMID:35139370
- cla-1: (Nematoda Life Stage, in situ reporter) PMID:29160205
- clec-42: (Nematoda Life Stage, in situ reporter) PMID:15987632
- clh-6: (Nematoda Life Stage, in situ reporter) PMID:11078724
- clp-1: (Nematoda Life Stage, in situ reporter) PMID:22479198
- clp-4: (Nematoda Life Stage, in situ reporter) PMID:22479198
- clp-7: (Nematoda Life Stage, in situ reporter) PMID:22479198
- clr-1: (Nematoda Life Stage, expression assay) PMID:28634272; (Nematoda Life Stage, in situ reporter) PMID:26968353
- cls-3: (Nematoda Life Stage, in situ reporter) PMID:7581455
- cmk-1: (Nematoda Life Stage, in situ reporter) PMID:12231504; (Nematoda Life Stage, in situ reporter) PMID:15338614; 1 more
- cnnm-1: (Nematoda Life Stage, in situ reporter) PMID:27564576
- cnnm-3: (Nematoda Life Stage, in situ reporter) PMID:27564576
- cnx-1: (Nematoda Life Stage, in situ reporter) PMID:29941431; (Nematoda Life Stage, in situ reporter) PMID:15338614; 1 more
- col-89 (Nematode cuticle collagen N-terminal domain-containing protein): (Nematoda Life Stage, in situ reporter) PMID:25517099
- col-99: (L2 larva Ce, in situ reporter) PMID:26667623; (L1 larva Ce, in situ reporter) PMID:26667623
- coq-8: (Nematoda Life Stage, in situ reporter) PMID:16412698
- cpna-5 (Copine family protein 5): (Nematoda Life Stage, in situ reporter) PMID:11997343
- cpx-1: (Nematoda Life Stage, in situ reporter) PMID:21215634
- cpx-2: (Nematoda Life Stage, in situ reporter) PMID:21215634
- crh-1: (Nematoda Life Stage, RNA in situ) PMID:12231504
- cri-2: (Nematoda Life Stage, in situ reporter) PMID:17848203
- crld-1: (Nematoda Life Stage, expression assay) PMID:30407909
- crml-1: (Nematoda Life Stage, in situ reporter) PMID:21611156
- crt-1: (Nematoda Life Stage, in situ reporter) PMID:11580896
- ctl-3: (Nematoda Life Stage, in situ reporter) PMID:14996832
- ctn-1: (Nematoda Life Stage, in situ reporter) PMID:20700105
- cua-1: (Nematoda Life Stage, in situ reporter) PMID:27881675
- cul-1: (Nematoda Life Stage, in situ reporter) PMID:17392428
- cup-5: (Nematoda Life Stage, in situ reporter) PMID:17606643
- cwc-15: (Nematoda Life Stage, in situ reporter) PMID:21611156
- cyp-36A1: (Nematoda Life Stage, in situ reporter) PMID:30010540
- cysl-1: (Nematoda Life Stage, in situ reporter) PMID:32269224
- daf-16: (comma embryo Ce, expression assay) PMID:36284093; (3-fold embryo Ce, expression assay) PMID:36284093; 11 more
- daf-18 (Phosphatidylinositol 3,4,5-trisphosphate 3-phosphatase and dual-specificity protein phosphatase daf-18): (Nematoda Life Stage, in situ reporter) PMID:34288923; (Nematoda Life Stage, in situ reporter) PMID:16153634
- daf-19: (Nematoda Life Stage, in situ reporter) PMID:23586691; (Nematoda Life Stage, in situ reporter) PMID:23505381; 1 more
- daf-2: (Nematoda Life Stage, expression assay) PMID:36284093; (Nematoda Life Stage, in situ reporter) PMID:32096469
- daf-22: (all stages Ce, in situ reporter) PMID:28839231
- daf-31: (Nematoda Life Stage, in situ reporter) PMID:25330189
- daf-36: (Nematoda Life Stage, in situ reporter) PMID:16563875
- daf-7: (Nematoda Life Stage, in situ reporter) PMID:27926939; (3-fold embryo Ce, in situ reporter) PMID:27926939; 1 more
- dcap-1: (Nematoda Life Stage, in situ reporter) PMID:31983639
- dcp-66: (Nematoda Life Stage, in situ reporter) PMID:17046742
- dcr-1: (Nematoda Life Stage, in situ reporter) PMID:22958919
- dct-1: (Nematoda Life Stage, in situ reporter) PMID:25896323
- ddl-2: (Nematoda Life Stage, in situ reporter) PMID:22265419
- ddx-17: (Nematoda Life Stage, in situ reporter) PMID:25673135
- del-2: (Nematoda Life Stage, in situ reporter) PMID:17606643
- del-3: (Nematoda Life Stage, in situ reporter) PMID:17606643
- del-4: (Nematoda Life Stage, in situ reporter) PMID:17606643
- denn-4: (Nematoda Life Stage, in situ reporter) PMID:15338614
- dgk-1: (Nematoda Life Stage, in situ reporter) PMID:15338614; (Nematoda Life Stage, in situ reporter) PMID:10677040
- dgk-4: (Nematoda Life Stage, in situ reporter) PMID:15338614
- dhhc-14: (Nematoda Life Stage, in situ reporter) PMID:17244357
- die-1: (Nematoda Life Stage, in situ reporter) PMID:24361693
- din-1: (Nematoda Life Stage, in situ reporter) PMID:15314028
- dkf-2: (Nematoda Life Stage, in situ reporter) PMID:19371715
- dlc-1: (Nematoda Life Stage, in situ reporter) PMID:15338614
- dlc-2: (Nematoda Life Stage, in situ reporter) PMID:21695221
- dlk-1: (Nematoda Life Stage, in situ reporter) PMID:15707898
- dmd-4: (Nematoda Life Stage, in situ reporter) PMID:17244357
- dmd-6: (Nematoda Life Stage, in situ reporter) PMID:23586691
- dnc-2: (Nematoda Life Stage, in situ reporter) PMID:21611156
- dnc-5 (Dynactin subunit 5): (Nematoda Life Stage, in situ reporter) PMID:15338614
- dnj-1: (Nematoda Life Stage, in situ reporter) PMID:27916661
- dnj-11: (Nematoda Life Stage, in situ reporter) PMID:17244357
- dnpp-1 (Aspartyl aminopeptidase): (Nematoda Life Stage, in situ reporter) PMID:23427264
- dop-1: (Nematoda Life Stage, in situ reporter) PMID:27261197
- dop-3: (Nematoda Life Stage, in situ reporter) PMID:17606643
- dop-5: (Nematoda Life Stage, in situ reporter) PMID:17606643
- dpy-18: (1.5-fold embryo Ce, in situ reporter) PMID:25471573; (comma embryo Ce, in situ reporter) PMID:25471573; 4 more
- dpy-23: (Nematoda Life Stage, immunohistochemistry) PMID:10901169
- dre-1: (Nematoda Life Stage, in situ reporter) PMID:15338614
- drl-1: (Nematoda Life Stage, in situ reporter) PMID:24655420
- dsh-1: (Nematoda Life Stage, in situ reporter) PMID:21912529
- dyb-1: (Nematoda Life Stage, in situ reporter) PMID:11243807
- dyf-3: (Nematoda Life Stage, in situ reporter) PMID:15338614
- dyf-5: (Nematoda Life Stage, in situ reporter) PMID:15338614
- dyf-7: (Nematoda Life Stage, in situ reporter) PMID:30683663
- dyn-1: (Nematoda Life Stage, in situ reporter) PMID:15338614
- eat-16 (RGS domain-containing protein;Regulator of G-protein signaling 7): (Nematoda Life Stage, in situ reporter) PMID:10421631; (Nematoda Life Stage, in situ reporter) PMID:18403676
- eat-3: (Nematoda Life Stage, in situ reporter) PMID:18454199
- eat-4: (Nematoda Life Stage, in situ reporter) PMID:15338614
- ebp-1: (Nematoda Life Stage, expression assay) PMID:37586371
- ebp-2: (Nematoda Life Stage, expression assay) PMID:37586371
- ect-2: (Nematoda Life Stage, in situ reporter) PMID:16170304
- edc-3 (DFDF domain-containing protein): (adult Ce, in situ reporter) PMID:30282029
- eef-1A.1: (Nematoda Life Stage, in situ reporter) PMID:26430702
- egg-6: (Nematoda Life Stage, in situ reporter) PMID:22278925
- egl-10: (Nematoda Life Stage, immunohistochemistry) PMID:8548815
- egl-13: (Nematoda Life Stage, in situ reporter) PMID:23671427; (Nematoda Life Stage, in situ reporter) PMID:26153233
- egl-18: (Nematoda Life Stage, in situ reporter) PMID:29553368
- egl-19 (Voltage-dependent L-type calcium channel subunit alpha): (Nematoda Life Stage, expression assay) PMID:37746064
- egl-2: (Nematoda Life Stage, in situ reporter) PMID:10559392
- egl-3: (Nematoda Life Stage, in situ reporter) PMID:15338614
- egl-30: (Nematoda Life Stage, in situ reporter) PMID:10571228; (Nematoda Life Stage, immunohistochemistry) PMID:12925583
- egl-43: (Nematoda Life Stage, in situ reporter) PMID:24039608
- egl-45: (Nematoda Life Stage, in situ reporter) PMID:17411345
- egl-46: (Nematoda Life Stage, in situ reporter) PMID:29553368
- egl-5: (Nematoda Life Stage, in situ reporter) PMID:21177963
- egl-8: (Nematoda Life Stage, immunohistochemistry) PMID:10571227; (Nematoda Life Stage, in situ reporter) PMID:10571228
- egli-1: (Nematoda Life Stage, in situ reporter) PMID:15533247
- eif-3.L: (Nematoda Life Stage, in situ reporter) PMID:15338614
- emb-8: (Nematoda Life Stage, in situ reporter) PMID:28760992
- endu-2: (Nematoda Life Stage, immunohistochemistry) PMID:30104389
- enpl-1: (Nematoda Life Stage, expression assay) PMID:33037039
- eor-1: (L3 larva Ce, in situ reporter) PMID:22901814
- epac-1: (Nematoda Life Stage, in situ reporter) PMID:22897658
- epg-7: (Nematoda Life Stage, in situ reporter) PMID:23530068
- epg-8: (Nematoda Life Stage, in situ reporter) PMID:21116129
- epg-9: (Nematoda Life Stage, in situ reporter) PMID:22885670
- epn-1: (Nematoda Life Stage, in situ reporter) PMID:15338614
- eps-8: (Nematoda Life Stage, in situ reporter) PMID:16688213; (Nematoda Life Stage, in situ reporter) PMID:18833327
- erd-2.1: (Nematoda Life Stage, in situ reporter) PMID:15338614
- erg-28: (Nematoda Life Stage, in situ reporter) PMID:28168949
- ergo-1: (Nematoda Life Stage, expression assay) PMID:36790166
- eri-1: (Nematoda Life Stage, in situ reporter) PMID:14961122
- erm-1: (Nematoda Life Stage, in situ reporter) PMID:15338614
- ess-2: (Nematoda Life Stage, in situ reporter) PMID:25194163
- esyt-2: (Nematoda Life Stage, in situ reporter) PMID:11997343
- ets-10: (dauer larva Ce, in situ reporter) PMID:31242447; (L2d larva Ce, in situ reporter) PMID:31242447
- evl-20: (Nematoda Life Stage, in situ reporter) PMID:12015966
- exc-4: (Nematoda Life Stage, in situ reporter) PMID:16737711
- exc-7: (newly molted young adult hermaphrodite Ce, expression assay) PMID:32550450
- exl-1: (Nematoda Life Stage, in situ reporter) PMID:14684823; (Nematoda Life Stage, in situ reporter) PMID:16737711
- exp-2: (Nematoda Life Stage, in situ reporter) PMID:10617464
- F08G12.1: (Nematoda Life Stage, in situ reporter) PMID:15338614
- F13B12.1: (Nematoda Life Stage, in situ reporter) PMID:15338614
- F13H10.1: (Nematoda Life Stage, in situ reporter) PMID:15338614
- F22E5.9: (adult Ce, in situ reporter) PMID:20226563; (larva Ce, in situ reporter) PMID:20226563
- F26A1.7: (Nematoda Life Stage, in situ reporter) PMID:15338614
- F26A1.8: (Nematoda Life Stage, in situ reporter) PMID:11997343
- F26A3.4: (Nematoda Life Stage, in situ reporter) PMID:17411345
- F32A11.5: (Nematoda Life Stage, in situ reporter) PMID:11997343
- F33H2.3: (Nematoda Life Stage, in situ reporter) PMID:15338614
- F35D11.3: (Nematoda Life Stage, in situ reporter) PMID:15338614
- F37H8.5: (Nematoda Life Stage, in situ reporter) PMID:15338614; (Nematoda Life Stage, in situ reporter) PMID:21611156
- F40F8.1: (Nematoda Life Stage, in situ reporter) PMID:19645718
- F41C3.8 (MARVEL domain-containing protein): (Nematoda Life Stage, in situ reporter) PMID:11997343
- F41E7.6 (Choline/carnitine acyltransferase domain-containing protein): (Nematoda Life Stage, in situ reporter) PMID:11928496
- F49C12.11 (Translation machinery-associated protein 7 homolog): (larva Ce, in situ reporter) PMID:20226563
- F49E2.5: (Nematoda Life Stage, RNA in situ) PMID:7581456
- F53A10.2: (Nematoda Life Stage, in situ reporter) PMID:18629017
- F53C11.5: (Nematoda Life Stage, in situ reporter) PMID:15338614
- F56C9.10: (Nematoda Life Stage, in situ reporter) PMID:15338614
- fdx-2: (Nematoda Life Stage, in situ reporter) PMID:15338614
- fkb-6: (Nematoda Life Stage, in situ reporter) PMID:15338614
- fkh-7: (Nematoda Life Stage, in situ reporter) PMID:23586691
- fkh-8: (Nematoda Life Stage, in situ reporter) PMID:17606643
- fkh-9: (Nematoda Life Stage, in situ reporter) PMID:23586691; (Nematoda Life Stage, expression assay) PMID:30287474
- flp-1: (Nematoda Life Stage, in situ reporter) PMID:17606643
- flp-11: (Nematoda Life Stage, in situ reporter) PMID:26949257
- flp-13 (SPSAVPLIRF-amide): (Nematoda Life Stage, in situ reporter) PMID:15723795; (Nematoda Life Stage, in situ reporter) PMID:17606643
- flp-17: (Nematoda Life Stage, in situ reporter) PMID:11997343
- flp-25: (Nematoda Life Stage, in situ reporter) PMID:17606643
- flp-3: (Nematoda Life Stage, in situ reporter) PMID:34741504
- flr-4: (Nematoda Life Stage, in situ reporter) PMID:30125273
- fmo-2 (Flavin-containing monooxygenase): (Nematoda Life Stage, in situ reporter) PMID:35285794; (Nematoda Life Stage, in situ reporter) PMID:29508513
- fox-1 (Sex determination protein fox-1): (Nematoda Life Stage, in situ reporter) PMID:9927456
- fre-1 (NADPH-dependent diflavin oxidoreductase 1): (Nematoda Life Stage, in situ reporter) PMID:12871939
- frl-1: (Nematoda Life Stage, in situ reporter) PMID:15338614
- frm-4: (Nematoda Life Stage, in situ reporter) PMID:15338614
- frpr-1 (putative G-protein coupled receptor frpr-1): (Nematoda Life Stage, in situ reporter) PMID:34741504
- frpr-3: (Nematoda Life Stage, in situ reporter) PMID:26949257
- frpr-4: (adult Ce, in situ reporter) PMID:26571132; (larva Ce, in situ reporter) PMID:26571132
- fsn-1: (Nematoda Life Stage, immunohistochemistry) PMID:15208641
- ftt-2: (Nematoda Life Stage, in situ reporter) PMID:16860373
- fust-1: (Nematoda Life Stage, in situ reporter) PMID:34740247; (Nematoda Life Stage, expression assay) PMID:34740247
- gale-1: (Nematoda Life Stage, in situ reporter) PMID:15338614
- gcc-1: (Nematoda Life Stage, in situ reporter) PMID:15338614
- gcy-25: (Nematoda Life Stage, in situ reporter) PMID:33378642
- gcy-28: (Nematoda Life Stage, in situ reporter) PMID:18817734
- gfrp-1: (Nematoda Life Stage, in situ reporter) PMID:25808955
- glb-18: (Nematoda Life Stage, in situ reporter) PMID:15338614
- glf-1 (Amine oxidase domain-containing protein): (Nematoda Life Stage, in situ reporter) PMID:15987632
- glna-1: (Nematoda Life Stage, in situ reporter) PMID:11997343
- glp-1: (Nematoda Life Stage, in situ reporter) PMID:23305862
- glr-1: (Nematoda Life Stage, expression assay) PMID:7477294; (Nematoda Life Stage, in situ reporter) PMID:12467596
- glr-2: (Nematoda Life Stage, in situ reporter) PMID:12467596
- gly-12: (Nematoda Life Stage, in situ reporter) PMID:15338614
- goa-1: (Nematoda Life Stage, in situ reporter) PMID:7886455
- got-1.2: (Nematoda Life Stage, in situ reporter) PMID:29649217
- gpa-13: (Nematoda Life Stage, in situ reporter) PMID:33378642
- gpa-7: (Nematoda Life Stage, in situ reporter) PMID:10192394; (Nematoda Life Stage, in situ reporter) PMID:15338614
- gpb-1 (Guanine nucleotide-binding protein subunit beta-1;WD_REPEATS_REGION domain-containing protein): (Nematoda Life Stage, immunohistochemistry) PMID:8752216
- gpb-2: (Nematoda Life Stage, in situ reporter) PMID:11333232; (Nematoda Life Stage, immunohistochemistry) PMID:11250150
- gpc-2: (Nematoda Life Stage, in situ reporter) PMID:11867526; (Nematoda Life Stage, in situ reporter) PMID:17284674
- gpd-2: (Nematoda Life Stage, in situ reporter) PMID:23312285
- grd-7 (Ground-like domain-containing protein): (Nematoda Life Stage, in situ reporter) PMID:10523520
- gspd-1: (Nematoda Life Stage, in situ reporter) PMID:15338614
- gtf-2H4: (Nematoda Life Stage, in situ reporter) PMID:15338614
- H03A11.2 (NLPC_P60 domain-containing protein): (Nematoda Life Stage, in situ reporter) PMID:17606643
- ham-2: (Nematoda Life Stage, immunohistochemistry) PMID:10049362
- ham-3: (Nematoda Life Stage, in situ reporter) PMID:15338614
- hbl-1: (Nematoda Life Stage, in situ reporter) PMID:17606643
- hda-1: (Nematoda Life Stage, in situ reporter) PMID:23797102
- hel-1: (all stages Ce, in situ reporter) PMID:26195740
- hen-1: (Nematoda Life Stage, in situ reporter) PMID:12062106
- hex-1: (Nematoda Life Stage, in situ reporter) PMID:15338614

Identifier: WBbt:0003679
Parent terms: is a Cell; part of nervous system
Child terms with annotated genes: lateral ganglion right neuron (834); lateral ganglion left neuron (835); interneuron (752); GABAergic neuron (235); retrovesicular ganglion neuron (178); motor neuron (629); pharyngeal neuron (347); preanal ganglion neuron (234); sensory neuron (1198); cloacal neuron (21); dopaminergic neuron (152); head neuron (2579); somatic neuron (1174); tail neuron (1501); ciliated neuron (1197); AUA (55); CAN (113); glutamatergic neuron (187); serotonergic neuron (333); cholinergic neuron (483)
